GATA1 (GATA binding protein 1) (part 4 of 7)
Homo sapiens, UniBind robust binding sites

Method: ChIP-seq peaks with a well-placed motif match, within 1000 bases of a transcription start site; from most of the collection's experiments

Genes with a site, most supported first, continued:
SMPD4, ENSG00000276460, MANEALP1, AC079793.1, ENSG00000276706, ENSG00000229143, ACVR2A, KIF5C, LYPD6B, AC096589.1, IFIH1, GCA, ENSG00000213160, ERICH2, TLK1, DLX2, DLX2-DT, ENSG00000232788, PDK1, ENSG00000225205, CBY1P1, ENSG00000280414, ATF2, AC074286.1, HNRNPA3,
AC079305.3, MIR4444-1, IFT70B, FRZB, TFPI, NABP1, RN7SL820P, ENSG00000224442, ENSG00000225979, LINC01923, SPATS2L, MPP4, AC080075.1, ENSG00000231653, MIR1302-4, RNA5SP116, CRYGC, CPS1, LANCL1, ENSG00000288732, LINC01878, ENSG00000232789, DNPEP, ENSG00000280323, ACSL3,
SERPINE2, MIR4439, AGFG1, MIR5703, SP140L, ENSG00000260622, MIR1471, RPL17P11, GBX2, GBX2-AS1, LINC02610, AC012485.1, DUSP28, AC104841.1, TBC1D20, ENSG00000274322, TCEAL9P1, RNF24, AL109837.3, ESF1, MACROD2-IT1, SNX5, MGME1, KAT14, PET117,
LINC00261, CST9L, CST7, MCTS2, BCL2L1-AS1, HCK, ITCH, ENSG00000289720, DYNLRB1, MMP24OS, ENSG00000290934, RBM39, ENSG00000289872, AAR2, RBL1, AL136172.1, CTNNBL1, RN7SL443P, GDAP1L1, R3HDML-AS1, ENSG00000283440, PCIF1, AL162458.1, ELMO2, SNORD12,
SNORD12B, ENSG00000277967, SNAI1, ENSG00000231715, RN7SL672P, ENSG00000235415, ENSG00000287886, BCAS1, MIR4756, ENSG00000236527, C20orf204, RNU6-954P, ANKRD20A11P, NRIP1, CXADR, LINC00158, LOC124905067, GRIK1-AS3, KRTAP6-2, LOC124900469, EVA1C, RNA5SP490, ENSG00000288711, VPS26C, AP001412.1,
LINC01700, MX2, ENSG00000289857, ENSG00000228404, AP001469.2, ADA2, CLTCL1, SEPTIN5, MIR3618, MIR1306, DGCR6L, AC007663.3, AC007663.4, LRRC74B, ENSG00000206145, ENSG00000290799, UBE2L3, YPEL1, ENSG00000253874, ENSG00000253242, IGLV3-19, ZDHHC8BP, ENSG00000218537, LHFPL7, RNA5SP495,
ENSG00000249590, PIK3IP1, ENSG00000228839, EIF4ENIF1, AL096701.4, RTCB, RBFOX2, FOXRED2, PLA2G6, CBY1, FAM227A, GTPBP1, CBX7, MIEF1, XPNPEP3, SMIM45, BIK, SAMM50, GTSE1, GTSE1-DT, LOC105377205, ALG12, CRELD2, IL5RA, MTMR14,
LINC00852, AC022001.3, TAMM41, ENSG00000289809, HDAC11, HDAC11-AS1, RNU6-454P, LINC00690, PLCL2, MIR3714, ENSG00000226441, RBISP6, RPL31P19, NEK10, AC099535.2, LOC101927995, AC096921.2, H3P11, EXOG, SLC25A38, AC104850.2, ENSG00000199906, CCDC13, LRRC2, KIF9,
KLHL18, ZNF589, ARIH2, ARIH2OS, P4HTM, LOC124909376, C3orf62, TRAIP, RBM6, RBM5, SEMA3F, MIR5787, ENSG00000235058, RAD54L2, SFMBT1, ENSG00000280417, AC092059.1, AC097358.2, IL17RD, ENSG00000272146, ADAMTS9-AS1, ARL6IP5, HTR1F, LOC105377198, ENSG00000241535,
ARL6, ST3GAL6, ENSG00000239445, AC091212.1, TOMM70, LNP1, IMPG2, ZPLD1, ENSG00000241754, ENSG00000239828, BBX, CIP2A, ATP6V1A, AC108693.2, ARHGAP31, RFKP3, HMCES, MARK2P19, ENSG00000250592, RNU6-1174P, AC096992.3, LOC124909439, AC092925.1, COMMD2, RNF13,
ENSG00000271711, ENSG00000276055, SLC33A1, ENSG00000284952, LOC105374174, AC104472.5, LEKR1, MLF1-DT, RFKP6, TRIM59, TRIM59-IFT80, GPR160, CLDN11, ENSG00000285218, NDUFB5, MRPL47, ENSG00000288698, SOX2-OT, ENSG00000244199, MCCC1, B3GNT5, SNHG33, ENSG00000243584, AC112907.1, ATP13A3,
LSG1, RN7SL36P, XXYLT1-AS2, XXYLT1, RPL31P22, ZNF141, ENSG00000248564, AC079140.6, FGFRL1, ENSG00000249047, RGS12, TMEM128, ENSG00000289032, STK32B, GRPEL1, ACOX3, TRMT44, ENSG00000289201, AC093746.1, ENSG00000280015, AC095057.2, RPL37P14, SLC30A9, AC106052.1, TEC,
SCFD2-AS1, LNX1, CEP135, EXOC1-AS1, ENSG00000251489, MOB1B, MOB1B-AS1, PARM1-AS1, AC034139.1, SHROOM3, SEPTIN11, ENSG00000289586, HIGD1AP13, ENSG00000239793, HNRNPDL, PLAC8, FAM13A, LOC105377329, CCSER1, RNU6-1059P, ENSG00000250655, ENSG00000227118, PPP3CA, PPP3CA-DT, ENSG00000248740,
CXXC4-AS1, AIMP1, OSTC, EGF, ENSG00000249519, ARLN, BLTP1, AC053545.1, AFG2A, MFSD8, ABHD18, LARP1B, LINC03140, NOCT, RN7SL382P, ENSG00000288785, RNU6-1214P, RAB33B, RAB33B-AS1, MGST2, SCOC, ENSG00000248621, HHIP-AS1, AC105343.1, RNA5SP168,
SNORD73A, ENSG00000250350, GLRB, ENSG00000279703, GASK1B-AS1, ENSG00000250027, SPOCK3, DDX60, ENSG00000198948, RPL5P11, RN7SKP136, ENSG00000249084, SLED1, SNX25, CFAP97, LRP2BP, ZFP42, MRPL36, AC025773.1, MARCHF6-DT, MARCHF6, MIR4637, ENSG00000249927, ENSG00000289601, AC022447.2,
RPL5P14, RNU6-378P, ENSG00000250767, RAD1, BRIX1, SLC1A3, NUP155, ENSG00000240281, SELENOP, AC025171.5, PELO, ITGA1, AC008966.2, MIR5687, AC022431.1, SETD9, GPBP1, ENSG00000276214, LOC105378998, ENSG00000236068, SLC30A5, MARVELD2, LOC105379030, BTF3, ENSG00000272525,
GCNT4, ENSG00000251078, CRHBP, TENT2, ENSG00000250258, MIR9-2, RFESD, RHOBTB3, ENSG00000251348, GLRX, LIX1, PSME2P1, SRP19, SEMA6A, SEMA6A-AS2, LOC124900192, ZNF608, GRAMD2B, ENSG00000250602, PHAX, CTXN3, SLC27A6, RAD50, KIF3A, RNA5SP192,
HSPA4, AC113410.4, ENSG00000279691, LOC105379178, WSPAR, VDAC1, AC008608.2, CDKL3, TXNDC15, EPIST, PITX1-AS1, CDC23, CDC25C, SPATA24, H3P25, CXXC5, ENSG00000283155, PCDH1, ENSG00000250347, YIPF5, JAKMIP2, FBXO38, ENSG00000247199, CSNK1A1, CD74,
RPS14, SPARC, LSM11, PTTG1, ENSG00000254328, ENSG00000270839, NHP2, ENSG00000289726, AC136628.1, ENSG00000253520, RUFY1, CBY3, ENSG00000280916, SERPINB8P1, ENSG00000288840, LOC105374910, TFAP2A, LOC100422564, ENSG00000237685, PAK1IP1, C6orf52, RNF182, ENSG00000289958, JARID2, SUMO2P13,
ENSG00000225832, AL133268.3, CARMIL1, TRIM38, H3C1, H4C1, ENSG00000291336, H2BC5, ENSG00000289117, ENSG00000291338, H3C8, VN1R12P, H3C10, H2AC15, H1-5, ZNF165, OR2H2, ZFP57, HCG20, CDSN, POU5F1, NFKBIL1, ATP6V1G2, PRRC2A, APOM,
BAG6, C6orf47, ABHD16A, LSM2, PBX2, PSMB8, HLA-DPB1, PACSIN1, SRSF3, PPIL1, MTCH1, TOMM6, AL365205.3, CIMIP3, GUCA1ANB-GUCA1A, ENSG00000237107, RPL24P4, ENSG00000219222, VEGFA, TIAL1P1, GCLC, LRRC1, PRIM2, ENSG00000230910, ENSG00000237643,
FAM135A, ENSG00000290002, ENSG00000237174, TENT5A, ENSG00000287294, CGA, AKIRIN2, ENSG00000280277, MDN1, AL033379.1, U4, BEND3, SCML4, Z98742.1, CD164, AL359711.2, HDAC2, ENSG00000228624, RNA5SP213, DCBLD1, L3MBTL3, EPB41L2, AKAP7, RPS12, SNORD101,
PEX7, PERP, ENSG00000232618, LRP11-AS1, ENSG00000219747, MRPL18, LPAL2, ENSG00000276960, LOC112267969, LOC100289495, CEP43, FAM120B, PRKAR1B-AS1, AC073316.1, ENSG00000188365, AC093620.1, AIMP2, PMS2, C1GALT1, ICA1, ENSG00000229970, AC004160.1, ETV1, STEAP1B-AS1, IGF2BP3,
ENSG00000234999, AC005165.3, ENSG00000290025, JAZF1, ENSG00000234336, CREB5, AC005013.1, LINC01176, MATCAP2, TRGJP2, ENSG00000231916, ENSG00000188185, ENSG00000237251, RN7SL496P, POLR2J4, ENSG00000273432, ENSG00000290872, ZPBP, ENSG00000287521, IKZF1, SNORA15, ZNF138, LINC00174, LINC03011, ENSG00000179342,
LOC100996437, BAZ1B, TBL2, HIP1, CCL26, ENSG00000213549, RSBN1L, APTR, ENSG00000289996, HGF, ABCB4, DBF4, SLC25A40, GATAD1, COL1A2, PPP1R9A, LMTK2, MIR3609, ZNF394, ENSG00000273407, CYP3A43, OR2AE1, TAF6, CNPY4, ENSG00000288976,
LRCH4, EPO, NFE4, PSMC2, RINT1, ENSG00000290116, DNAJB9, THAP5, RNA5SP238, MIR6132, RPL18P4, CADPS2, ENSG00000289345, ENSG00000224897, AC000123.1, ENSG00000279265, ZNF800, AC011005.4, AHCYL2, ENSG00000270992, CPA1, RPL31P36, LOC101928782, AC009365.4, RNU6-92P,
ENSG00000271414, RNU6-1154P, TRPC6P8, ENSG00000231923, RPS3AP28, LOC124900246, SVOPL, ZC3HAV1, NDUFB2-AS1, BRAF, TRBV5-3, TRBV6-7, ENSG00000288882, PRSS2, CLCN1, ENSG00000272619, RNY4, ATP6V0E2, ATP6V0E2-AS1, GIMAP6, ENSG00000272661, LINC03021, GS1-24F4.2, XKR5, PINX1,
TDH, DEFB136, TRMT9B, GFRA2, NUDT18, PPP3CC, EGR3, ENSG00000259196, TTI2, SNORD13, BAG4, LSM1, SNORD38D, RNF170, HOOK3, MIR4469, UBE2V2, ENSG00000289275, NREPP2, LOC105375878, PDE7A, ENSG00000285655, LACTB2-AS1, EYA1, MSC-AS1,
KCNB2, AC009812.1, AC010834.1, FSBP, RAD54B, DPY19L4, RPL19P14, MIR7705, ENSG00000202360, AP001330.4, ENSG00000250684, SLC25A32, DCAF13, ENSG00000253477, ENSG00000285982, TRPS1-AS1, RAD21-AS1, DSCC1, DEPTOR, ENSG00000245330, HAS2-AS1, AC016405.2, LINC00964, LOC105375743, WASHC5,
ENSG00000253111, PCAT2, MIR1204, ENSG00000278324, MIR1208, GSDMC, RPL32P20, ENSG00000289906, AC107375.1, MIR151A, TSNARE1, SPATC1, ZNF16, PLGRKT, UHRF2, ENSG00000233367, ENSG00000237158, SNAPC3, MIR4473, SNORA30B, KLHL9, IFT74, IFT74-AS1, B4GALT1, B4GALT1-AS1,
UBAP1, ENSG00000227383, SPMIP6, SIGMAR1, AL355377.4, FAM221B, ENSG00000285645, ENSG00000288771, CEMIP2, ABHD17B, NMRK1, OSTF1, GNA14-AS1, RNU4-29P, HNRNPK, CDK20, CKS2, AL158071.5, ENSG00000290644, AL583839.1, ENSG00000289031, ENSG00000237212, ENSG00000242111, EPB41L4B, PALM2AKAP2,
SHOC1, FAM225B, SLC31A2, LOC645266, TTLL11, OR1L8, PDCL, NR5A1, MIR181A2HG, ZBTB43, ST6GALNAC6, LRRC8A, PTPA, MIR6856, PLPP7, ENSG00000289000, ENSG00000234907, SURF6, CACFD1, AC002101.1, OLFM1, UBAC1, ENSG00000224662, CLTRN, ENSG00000285602,
CA5BP1, PDHA1, RNA5SP501, DYNLT3, CXorf38, ENSG00000283737, NDUFB11, RBM10, CXXC1P1, WAS, CCNB3, GSPT2, ENSG00000227486, EDA2R, ENSG00000213740, CITED1, XIST, COX7B, P2RY10, TCEAL8, TMEM31, RAB9B, ENSG00000288597, MIR652, SERTM2,
STEEP1, ENSG00000282933, ATP1B4, CUL4B, MIR3672, UTP14A, ZNF280C, CT55, SNORD61, RBMX, XRCC6P2, MIR767, MIR3202-1, MIR3202-2, MTCO2P12, ENSG00000278791, MTCO3P12, LINC02593, LOC124903824, AL008733.1, LRRC47, LINC01134, HES2, ESPN, ENSG00000270330,
PARK7, AL034417.4, ENSG00000232848, DFFA, TARDBP, RNU5E-1, AL021155.5, PLOD1, AC254633.1, ENSG00000288927, AADACL3, PRDM2, ENSG00000278480, EFHD2, DDI2, TBC1D3P6, ENSG00000275503, CLCNKB, ENSG00000285853, ENSG00000283773, LOC107985101, LOC105376805, UBR4, HP1BP3, RNU7-200P,
HSPE1P27, MIR3115, IL22RA1, ENSG00000232298, ENSG00000288982, NCMAP, ENSG00000264443, MIR4425, ENSG00000261349, ENSG00000223624, STMN1, SH3BGRL3, DHDDS, TENT5B, TMEM222, GPR3, FGR, AL445490.1, RPA2, SMPDL3B, ENSG00000238231, EYA3, ENSG00000289576, AL353622.2, RCC1,
SNHG3, RPL27P4, ENSG00000215900, SNRNP40, ZCCHC17, SPOCD1, TMEM39B, AL445248.1, IQCC, ENSG00000224066, MTMR9LP, ENSG00000270850, ENSG00000254553, ZBTB8B, RBBP4, TSLIG1, ENSG00000236274, TRAPPC3, SNIP1, LINC01343, AL354702.2, AKIRIN1, NDUFS5, OXCT2, ZFP69B,
ZFP69B-DT, AL603839.1, ENSG00000213987, RNU6-880P, ENSG00000277513, RNF220, RNU5F-1, KIF2C, SNORD38A, SNORD38B, MMACHC, CCDC163, CCDC17, LRRC41, UQCRH, LINC01398, MKNK1, LINC01738, ENSG00000290466, ENSG00000242267, BEND5, RNF11, LINC01562, ORC1, PRPF38A,
ENSG00000230953, LOC100652967, ENSG00000265815, CZIB, CZIB-DT, MAGOH, MAGOH-DT, DMRTB1, MRPL37, CYB5R5, FAM151A, CIMAP2, AL603840.1, C8B, DAB1-AS1, RNU6-1177P, ENSG00000236646, KANK4, ENSG00000270549, AL162400.2, LINC00466, ITGB3BP, EFCAB7, JAK1, ENSG00000288804,
COX6CP13, DNAJC6, ENSG00000248458, AL592161.1, AL133320.2, C1orf141, GADD45A, SRSF11, CTH, LRRIQ3, FPGT, FPGT-TNNI3K, RN7SL370P, AC103591.4, AC098657.2, RPF1, CLCA2, LOC100421468, LOC100421465, ENSG00000286758, KYAT3, RBMXL1, AC099063.1, ENSG00000233235, AL161797.1,
ENSG00000225446, LINC02609, HFM1, EPHX4, ENSG00000289483, ENSG00000229992, SNORD21, DIPK1A, RPL36AP11, CNN3, ENSG00000235501, TLCD4, RWDD3-DT, AC092802.2, AL683887.1, DPYD-AS1, FRRS1, ENSG00000231996, LRRC39, MIR553, AC104457.2, SLC30A7, CFAP276, PSMA5, ATXN7L2,
MIR197, GSTM4, GSTM2, AL450468.1, AHCYL1, ENSG00000283999, KCNA10, CHIAP2, C1orf162, RNU7-70P, RSBN1, AL137856.1, NGF-AS1, NHLH2, MAB21L3, MIR548AC, LINC02868, ENSG00000228453, TENT5C, TENT5C-DT, ENSG00000249798, PHGDH, LOC124904631, NUDT17, AC243547.2,
POLR3GL, ANKRD34A, ENSG00000290578, NBPF11, RNVU1-3, ENSG00000284964, H2BC18, H2BC20P, H2AC19, ENSG00000290792, BOLA1, ENSG00000285554, ANP32E, CA14, AC242988.1, ADAMTSL4, MIR4257, ENSG00000203804, ENSG00000289457, MINDY1, C1orf56, SNX27, TDRKH, RORC, FLG-AS1,
SPRR2E, PGLYRP3, AL358472.3, IL6R, LENEP, ENSG00000289103, MUC1, RIT1, TMEM79, SMG5, TSACC, CCT3, AL590666.4, KRT8P45, CYCSP52, SMIM42, MNDA, OR10J9P, DUSP23, TAGLN2, RPL27AP2, ENSG00000234425, SLAMF7, ENSG00000275801, ENSG00000228917,
KLHDC9, UFC1, SDHC, AL592295.4, FCRLA, OLFML2B, MIR4654, AL596325.2, ENSG00000228289, RNU6-171P, RXRG, RPS17P6, ENSG00000227776, CREG1, ENSG00000250762, MPC2, DCAF6, ENSG00000227722, AL031726.2, LINC00970, BLZF1, NME7, F5, FIRRM, METTL18,
DNM3-IT1, ENSG00000227177, PRDX6, PRDX6-AS1, SLC9C2, KIAA0040, ENSG00000235628, AL590723.1, ENSG00000231020, ENSG00000213058, C1orf220, AL358393.1, NPL, TSEN15, ENSG00000285847, EDEM3, LOC124904471, AL691515.2, ENSG00000232212, RGS13, ZBTB41, ENSG00000290127, DENND1B, NEK7, ENSG00000287989,
PTPRC, PTPRC-AS1, ENSG00000229989, RIDAP1, KIF14, MROH3P, AC092800.1, RNU6-501P, ENSG00000232296, UBE2T, ENSG00000228288, AC098934.4, ENSG00000224671, ATP2B4, RPL21P19, RNA5SP74, RBBP5, DSTYK, CTSE, ENSG00000285417, AC244034.2, PLXNA2, AL034351.3, KCNH1, ENSG00000234233,
LINC02608, AL360091.2, AC092803.1, AC092803.4, ENSG00000283518, ENSG00000223869, MARK1, TAF1A, TAF1A-AS1, AL929091.1, ENSG00000221406, ENSG00000225334, SRP9, LEFTY2, AL353689.2, RPS18P3, MRPL55, ENSG00000227625, GALNT2, AL353052.1, MAP10, MAP3K21, AL713868.1, ENSG00000289057, LOC124904559,
ENSG00000235371, ERO1B, EDARADD, AL590490.1, BECN2, ENSG00000213026, AL590483.4, HNRNPU, BX323046.1, AC118555.1, ZNF670-ZNF695, ZNF670, FGFR3P6, ENSG00000224014, PFKP-DT, PITRM1, LINC02639, AC022535.3, ENSG00000287023, ANKRD16, KIN, ATP5F1C, AL138773.1, ENSG00000289363, AL731559.1,
ENSG00000234091, SLC39A12, ENSG00000278650, ENSG00000279631, PIP4K2A, ANKRD26, MASTL, YME1L1, ACBD5, AL160291.1, ENSG00000285737, ODAD2, ENSG00000232624, RNU6-908P, ENSG00000237936, MAP3K8, AL590068.1, ENSG00000233825, AL392046.1, MIR4683, ENSG00000287528, TLK2P2, HSD17B7P2, ENSG00000226790, AL353801.1,
ENSG00000243349, ENSG00000277757, ENSG00000290529, AC022537.1, ZWINT, LOC124902546, IPMK, AC016396.1, ENSG00000289834, ENSG00000228065, HNRNPH3, RPL26P29, NEUROG3, LOC101929021, ENSG00000231366, ASCC1, ANAPC16, AL513185.1, ECD, FAM149B1, ENSG00000288559, CFAP70, ADK, AP3M1, SAMD8,
RPS24, ZMIZ1-AS1, RN7SKP238, AGAP11, BMS1P3, ENSG00000272508, GLUD1, ENSG00000289952, STAMBPL1, KIF20B, AL157400.3, MTND5P42, RPP30, HECTD2, ENTPD1-AS1, PI4K2A, HPS1, HPS1-AS1, ENSG00000289758, HPSE2, ENSG00000224302, NFKB2, ACTR1A, CFAP58, AL360182.2,
GPAM, TAF9BP2, PNLIPRP3, LINC00867, NANOS1, LINC03036, ENSG00000289126, INPP5F, TACC2, PLEKHA1, MMP21, ENSG00000213170, PTPRE, C10orf143, VENTX, RNH1, CDHR5, PIDD1, TSPAN4, ENSG00000230834, ZNF195, RHOG, ENSG00000255232, RPS29P20, OR52I2,
ENSG00000231070, ENSG00000284931, HBE1, LOC100418885, OR51J1, OR52V1P, OR52H1, TRIM34, OR52N5, OR52Q1P, OR52B2, RRP8, ILK, AC091564.2, OR10A4, OR2D3, PPFIBP2, EIF3F, DENND2B, ASCL3, RNU7-28P, AC100763.1, LYVE1, CTR9, AC124276.1,
LINC02545, ENSG00000253072, LDHA, ENSG00000254966, CSRP3, ENSG00000254906, ENSG00000289944, FANCF, BBOX1, ENSG00000242527, BDNF, RPS15AP31, FBXO3, CAPRIN1, LOC101929918, NAT10, ENSG00000255427, PAMR1, RAG1, ENSG00000280331, AC021713.1, HNRNPKP3, PRDM11, ENSG00000255091, ATG13,
HARBI1, SLC39A13, SLC39A13-AS1, NUP160, OR4V1P, OR5M2P, RN7SKP259, VN2R9P, GLYATL1, AP001652.1, PATL1, ENSG00000255331, MS4A15, CD6, ENSG00000279549, CYB561A3, LRRC10B, MIR4488, ENSG00000279878, FADS2, RPS2P37, ENSG00000254424, B3GAT3, LRRN4CL, PTTG1P2,
MARK2, NAA40, FKBP2, LOC114841035, ATG2A, ENSG00000289231, FAM89B, OVOL1-AS1, EFEMP2, DRAP1, C11orf68, GAL3ST3, SLC29A2, MRPL11, RBM4, GRK2, CHKA, ENSG00000255236, ENSG00000255606, AP000439.3, FGF19, AP003498.2, NUMA1, LRTOMT, ENSG00000238048,
PDE2A, RPL15P16, PLEKHB1, RNA5SP343, AP001372.1, ENSG00000255444, RPL36AP38, RNF169, RPL31P46, GDPD5, WNT11, EMSY, EMSY-DT, RNU6-126P, ENSG00000288853, RAB30-DT, ENSG00000249489, ENSG00000278980, ENSG00000279684, DEUP1, SMCO4, ENSG00000227593, ENSG00000288789, FAM76B, CEP57,
MAML2, CCDC82, JRKL, LINC02737, AP001527.1, LOC102723838, LOC100421658, CASP4LP, SLN, RAB39A, EXPH5, ZC3H12C, ENSG00000271025, PIH1D2, NKAPD1, BCO2, ZW10, CLDN25, NNMT, PAFAH1B2, ENSG00000254678, COX7CP3, NLRX1, NHERF4, ENSG00000254854,
ENSG00000288047, TRIM29, TLCD5, CRTAM, SNORD14E, SNORD14C, SNORD14D, OR8G3, SPA17, SIAE, PATE3, RPUSD4, SIRAL1, ENSG00000257271, ENSG00000289093, TMEM45B, ADAMTS15, ENSG00000255155, LINC02730, ENSG00000256540, AC005343.1, CCND2, ENSG00000285901, ENSG00000290063, NDUFA9,
ENSG00000269968, MLF2, LPCAT3, RPS20P28, NECAP1, ENSG00000279865, FAM86FP, AC092745.5, AC006581.2, CLECL1P, CLEC2A, CLEC12B, MAGOHB, GPR19, DDX47, ERP27, PDE6H, MGST1, SOX5, RN7SL38P, ENSG00000256482, FAM133GP, AC019209.1, BHLHE41, STK38L,
ENSG00000257037, AC009511.2, FAR2, ANKRD49P2, ENSG00000256843, RNA5SP359, LRRK2, LINC01779, ENSG00000257228, ENSG00000257225, MRPS36P5, AC025030.2, AC009464.1, ENSG00000258352, AC004241.4, AC004466.3, ENSG00000258104, NCKAP5L, COX14, AC074032.1, LETMD1, SMAGP, KRT86, KRT72, KRT73-AS1,
MIR6757, IGFBP6, CSAD, ZNF740, MYG1, MYG1-AS1, PRR13, ENSG00000257379, TARBP2, AC076968.1, HOXC6, AC023794.6, CMARR, AC023794.5, ENSG00000258086, ZNF385A, LOC124902940, ITGA7, AC073487.1, ENSG00000257966, ZC3H10, MYL6B, LOC124900330, NAB2, MON2,
TBC1D30, ENSG00000288591, LLPH, LLPH-DT, AC078777.1, RAP1B, ENSG00000289173, ENSG00000257818, ZFC3H1, THAP2, FAABTP, ENSG00000257287, ENSG00000257723, LINC02444, LINC02882, GLIPR1L2, KRR1, ENSG00000257835, ENSG00000257820, AC010201.1, LOC124903074, ENSG00000288102, AC126175.2, ENSG00000289605, ENSG00000258012,
UBE2N, PLXNC1, ENSG00000257847, RNU6-808P, SCYL2, DEPDC4, GNPTAB, AC025265.2, NFYB, EID3, RFX4, AC079385.2, PRDM4, ENSG00000257426, RN7SKP250, IFT81, ENSG00000279925, RPL7AP60, ENSG00000257658, OAS1, DDX54, RITA1, RNU6-1188P, RN7SKP197, RPLP0,
PXN-AS1, AC004263.1, CABP1, LOC124903037, MLXIP, ENSG00000280138, PITPNM2-AS1, KMT5A, AC145423.3, DDX55, AC068790.9, NCOR2, ENSG00000279071, RPL22P19, DHX37, AC122688.2, LINC02359, LINC02372, LOC105370061, LINC00507, AC137590.1, ZNF605, LOC124903064, ENSG00000255807, ENSG00000289235,
LINC01072, PPIAP27, ENSG00000289814, ENSG00000230022, RPL7AP73, LOC124903254, RPLP1P13, SPATA13, ENSG00000233963, CDK8, ENSG00000218198, PAN3, ENSG00000261485, ENSG00000277319, LOC124903256, N4BP2L2-IT2, PDS5B, AL138820.1, ENSG00000226968, MAB21L1, SPART-AS1, SPART, LHFPL6, ENSG00000288542, ENSG00000215482,
ENSG00000226519, ENSG00000280357, CPB2, LINC00563, LPAR6, AL161421.1, RPL18P10, ST13P4, AL158195.1, C13orf42, MIR5693, ENSG00000250299, ENSG00000273784, AL450423.2, MIR1297, PCDH17, AL159156.1, TDRD3, AL139230.1, OBI1, GPC5-AS1, AL442067.2, ENSG00000290577, ENSG00000234354, ENSG00000289454,
LOC101927712, LOC105370364, SOX1-OT, ATP11A, ENSG00000274922, ADPRHL1, LINC00452, ENSG00000229723, OR11H6, AL355075.1, RPS26P9, EGILA, EDDM3A, LOC100129923, HNRNPC, ENSG00000258482, TRDV1, TRAV34, TRD-AS1, TRDJ1, TRDD3, TRAJ59, TRAJ54, TRAJ55, TRAJ21,
TRAJ20, TRAJ8, TRAJ7, ENSG00000259003, ENSG00000259054, DAD1, MMP14, ENSG00000237054, AP1G2, IRF9, ENSG00000288820, AL136295.7, CHMP4A, LINC01551, AL133372.2, PSMA6, BRMS1L, AL162311.3, SFTA3, ENSG00000286099, FANCM, POLE2, ENSG00000289531, MAP4K5, NIN,
AL133485.3, PYGL, FRMD6, ENSG00000258537, AL133453.1, AL365295.1, BMP4, MIR4308, LGALS3, LRRC9, AL133299.1, ENSG00000258896, KCNH5, ESR2, MTHFD1, ENSG00000234911, EIF1AXP2, ENSG00000258629, EIF2S1, AL133370.1, ENSG00000275630, DCAF4, PSEN1, BBOF1, ENSG00000279594,
ZC2HC1C, ENSG00000289340, BATF, ENSG00000242951, ERG28, TTLL5, IFT43, SPTLC2, AF099810.1, DIO2, DIO2-AS1, FLRT2-AS1, ENSG00000258826, FOXN3, CALM1, TTC7B-AS1, AL135818.2, LINC02279, RNU2-33P, PAPOLA, LINC02312, DEGS2, MIR6764, SLC25A47, RN7SKP92,
MIR543, LOC105370670, AL049836.2, CINP, RPL23AP11, ZFYVE21, XRCC3, CDCA4, ENSG00000212528, APBA2, FMN1, LOC105370759, ENSG00000288726, AC079203.2, TUBAP11, LOC105370769, RASGRP1, KNL1, ENSG00000259521, AC020661.4, EXD1, CHP1, ITPKA, AC073657.1, TMEM87A,
GANC, RPS3AP47, PATL2, SLC28A2-AS1, AC051619.11, ENSG00000235390, GATM, ENSG00000259354, SEMA6D, RNA5SP394, ATP8B4, HDC, GABPB1, ENSG00000244879, AHCYP7, AP4E1, DMXL2, SCG3, AC026770.1, TMOD3, EEF1A1P22, RSL24D1, ENSG00000261823, LIPC, SNORD3P1,
AC092079.2, TLN2, AC103740.2, RAB8B, MIR422A, ENSG00000248415, CLPX, SNORA24B, IGDCC3, RAB11A, SNAPC5, AC009292.2, SKOR1-AS1, PAQR5-DT, U3, THSD4, ARIH1, ENSG00000261423, NEO1, PML, ISLR2, ISLR2-AS1, ENSG00000286696, COX5A, LOC124900369,
COMMD4, LOC101929408, UBE2Q2, AC027243.2, ENSG00000259565, HMG20A, PEAK1, AC090260.1, SKIC8, AC090607.5, CRABP1, ENSG00000279719, ARNT2, TLNRD1, ENSG00000277782, AC103858.2, ENSG00000259630, ENSG00000259350, MIR9-3HG, AC133637.2, AP3S2, ZNF710, MIR3174, PRC1, SV2B,
ST8SIA2, AC091544.7, ENSG00000258741, ENSG00000258627, ENSG00000258570, ENSG00000280304, AC087477.5, LOC105371009, FAM169BP, ENSG00000279970, OR4F13P, MRPL28, PGAP6, RPL23AP5, RHOT2, RHBDL1, TPSAB1, PERCC1, JPT2, BRICD5, MIR3677, AMDHD2, SNORA3C, FLYWCH1, TNFRSF12A,
CLDN6, ZNF200, AC023830.3, C16orf96, MGRN1, USP7, AC087190.3, AC027277.1, LINC01290, ENSG00000229917, TNFRSF17, SNX29, NPIPB2, ENSG00000260488, CPPED1, AC009134.1, BFAR, AC138932.5, GPRC5B, ENSG00000285303, ANKS4B, LOC105371123, CRYM, AC005632.3, AC008915.1,
ENSG00000261723, SLC5A11, LCMT1-AS2, LINC02191, NSMCE1, NSMCE1-DT, CLN3, APOBR, TMEM219, TBC1D10B, SEPTIN1, RNU7-61P, FBRS, ENSG00000260899, TMEM265, PHKG2, ZNF629, BCL7C, CTF1, STX4, FUS, LOC100421259, SIAH1, ZNF423, LOC100130602,
NKD1, ENSG00000261190, ENSG00000279589, ENSG00000288801, AC007347.1, AC109462.1, NUP93, NUP93-DT, NLRC5, ENSG00000279803, ARL2BP, CX3CL1, USB1, CDH5, AC010542.5, DYNC1LI2, DYNC1LI2-DT, CDH16, ENSG00000265690, AC027682.4, THAP11, DPEP2NB, DUS2, DDX28, ENSG00000259900,
AC012184.1, ENSG00000221514, ENSG00000260156, CHST4, RNU6-1061P, ENSG00000262140, IST1, ENSG00000263311, AC004943.1, ENSG00000279420, AC009120.4, GLG1, ENSG00000261458, BCAR1, CFDP1, AC009163.7, KARS1, ENSG00000166848, ENSG00000278862, AC046158.2, AC092130.1, CENPN, AC040169.3, AC010551.2, RN7SL381P,
ZCCHC14, ENSG00000260443, ENSG00000289151, CDT1, MC1R, PRDM7, GLOD4, MRM3, CRK, RTN4RL1-AS1, AC090617.2, MNT, AC005696.2, OR1E2, ASPA, P2RX5, HASPIN, ANKFY1, AC127521.1, ENSG00000229782, PELP1, PELP1-DT, PSMB6, ZNF232, ZNF232-AS1,
RNASEK-C17orf49, ASGR2, ACADVL, GPS2, TP53, CHD3, ENSG00000271002, SLC25A35, USP43, AC118755.2, MAP2K4, AC005304.1, PMP22, LOC124903931, ENSG00000279660, AC002553.1, ENSG00000277108, SNORD49A, AC093484.4, COPS3, ENSG00000280198, SMCR8, TOP3A, ALDH3A2, ENSG00000225014,
RPS16P8, ENSG00000265453, WSB1, MIR4522, LINC03146, NOS2, AC005697.3, TNFAIP1, IFT20, AC015917.2, SPAG5, ENSG00000227543, BLTP2, LOC101927018, AC104564.4, SNORD63, ENSG00000290395, AC005562.1, ENSG00000248121, EVI2A, ENSG00000264164, CCL8, CCL1, AC022903.1, LIG3,
AC004223.2, ENSG00000267744, AC015911.5, AC015911.2, CCL5, ENSG00000244086, LASP1, LRRC37A11P, ENSG00000266013, RDM1P5, ARL5C, ENSG00000266101, ERBB2, ORMDL3, LRRC3C, AC090844.2, MIR6884, MED24, KRTAP2-4, ACLY, RAB5C, ENSG00000267261, ENSG00000267658, ENSG00000289579, EZH1,
VPS25, AARSD1, NBR1, ENSG00000267002, ENSG00000267340, LOC124904138, MPP2, LOC124904152, ASB16, UBTF, AC003102.1, ENSG00000288877, MEIOC, AC015936.2, HEXIM2, ENSG00000224505, MAPT, GOSR2, ENSG00000261886, ENSG00000262633, OSBPL7, LRRC46, MRPL10, SP6, NFE2L1-DT,
MIR1203, PHB1, AC027801.4, TAC4, ENSG00000250282, EME1, EPN3, NME1-NME2, NME1, LINC02071, AC005823.1, RNU6-1249P, GARS1P1, AC004584.1, ENSG00000280028, SUPT4H1, ENSG00000265313, PTRH2, RNU6-450P, TUBD1, LOC100996660, SCARNA20, EFCAB3, ENSG00000239527, LOC105371856,
AC005828.5, ENSG00000228979, STRADA, CCDC47, DDX42, PSMC5, FTSJ3, TEX2, MIR5047, MIR3064, AC006947.1, CACNG5, ENSG00000266473, AC007448.5, ENSG00000279573, KPNA2, ENSG00000230258, SSTR2, ENSG00000264860, ENSG00000265469, COG1, CDR2L, RNU6-362P, ENSG00000228007, TSEN54,
FBF1, EVPL, EXOC7, RHBDF2, LINC02080, AC016168.1, PGS1, RN7SL454P, SCAT1, C1QTNF1, RBFOX3, AC100791.2, GAA, EIF4A3, RENO1, FASN, NARF, NARF-AS2, RNU1-109P, ENSG00000264179, LOC105371956, ENSG00000264644, GNAL, AP005137.2, LOC107985122,
AFG3L2, ENSG00000267199, ENSG00000267336, MC2R, GREB1L, RIOK3, TTC39C, ENSG00000188985, AC090206.1, MIR8057, AQP4-AS1, TTR, GAREM1, LOC112268208, NOL4, AC104985.1, ENSG00000280406, MIR3975, AC090229.1, RPRD1A, SETBP1-DT, ENSG00000280365, ENSG00000288545, ARK2N, LOXHD1,
ST8SIA5-DT, ENSG00000267587, AC102797.1, ENSG00000279367, POLI, ENSG00000277324, LOC105372126, ENSG00000231544, ENSG00000239659, MALT1, PMAIP1, AC022726.1, SERPINB13, LINC01910, AC090415.2, ENSG00000278902, ENSG00000264340, AC103808.3, RPL26P35, MIR3187, NCLN, ENSG00000280103, SMIM24, CACTIN, PIP5K1C,
TJP3, AC005523.2, TINCR, CATSPERD, LONP1, RFX2, CLPP, AC011491.3, MCEMP1, AC010336.3, RAB11B, MIR4999, RAB11B-AS1, HNRNPM, ENSG00000279827, ENSG00000275787, OR7E25P, ZNF561, ENSG00000266950, OLFM2, AC114271.1, TYK2, CDC37, MIR1181, TSPAN16,
PRKCSH, ODAD3, ZNF440, ENSG00000257355, ZNF878, HOOK2, BRD4, ENSG00000290595, AC004597.1, ENSG00000290070, C19orf44, CALR3, NWD1, MAST3, ENSG00000241464, KXD1, TMEM59L, ENSG00000259242, ZNF93, BNIP3P26, ZNF675, ZNF726, RNA5SP470, AC011518.1, ENSG00000290058,
AC008738.3, SCGB2B2, ZNF302, USF2, ENSG00000288942, HAMP, MIR5196, ENSG00000268222, TMEM147, TMEM147-AS1, KIRREL2, ZNF461, ZNF585A, ZNF875, ZNF793, ZNF793-AS1, ZNF571, ACTN4, IFNL4P1, SAMD4B, ENSG00000269460, ZNF780B, HIPK4, ENSG00000171570, DMAC2,
AC243960.3, ENSG00000289298, CIC, RNU4-60P, CEACAMP7, CEACAMP9, CEACAMP10, ETHE1, SRRM5, ZNF428, PLAUR, ENSG00000176222, ZNF155, ZNF225-AS1, ZNF225, ENSG00000279095, ENSG00000252200, CLASRP, ERCC2, MIR330, RN7SL836P, GIPR, ENSG00000267395, DMWD, CCDC61,
IGFL2, CALM3, PPP5D1P, ENSG00000269014, SULT2A1, ELSPBP1, LIG1, ZSWIM9, AC011466.1, ODAD1, AC026803.1, DHDH, NTF4, ENSG00000283663, HRC, PTH2, MIR150, COX6CP7, GARIN5A, ENSG00000269495, KLK10, VSIG10L, SIGLEC8, CEACAM18, ENSG00000289967,
ZNF432, AC011468.5, AC022150.1, ENSG00000283695, ENSG00000267110, AC010327.5, TMEM238, SBK2, AC008735.2, RN7SKP109, GALP, ZSCAN5A, RPL7AP69, ZNF547, TRAPPC2B, ZNF552, ZNF329, ZNF497, ENSG00000268230, ENSG00000269054, LOC105373352, TMEM18-DT, MYT1L, AC108488.1, LINC01304,
TAF1B, ATP6V1C2, RNU6-1081P, ENSG00000230952, LINC00570, MIR548S, LOC100506474, RN7SL104P, AC010745.4, ENSG00000289364, AC079148.2, ENSG00000228999, RN7SKP27, DNMT3A, ENSG00000217643, ENSG00000231655, ADGRF3, EIF2B4, NRBP1, BABAM2, RBKS, ENSG00000227938, YPEL5, AL133243.3, MIR558,
PRKD3, PRKD3-DT, ENSG00000285925, RNU6-951P, LOC100419512, ENSG00000227028, ENSG00000236090, LINC01914, COX7A2L, RN7SL531P, ABCG5, ABCG8, SLC3A1, LINC02583, BCYRN1, FOXN2, ENSG00000241114, ENSG00000289065, RNU7-172P, ENSG00000237887, ACTG1P22, ENSG00000271134, REL, REL-DT, AC010733.2
